# PMC7371703-41467 2020 17386 MOESM8 ESM.xlsx-Sheet1-BRAF Codon V600 BRAF

Organism: Homo sapiens
Source: Enrichr library Rummagene kinases
Set type: gene sets mined from supplementary tables of open-access papers
Resource: https://rummagene.com/

Genes (190):
SIN3A, POU2AF3, TNRC6B, PCDH10, TEX14, IDH2, SOS1, XPC, PCBP1, POLE, HCN1, SPZ1, S1PR4, CDKN2A, DAPK1, IWS1, MLH1, KLF5, NSD2, SYT3, RGS12, CTCF, ATM, DYNC1H1, ELF3,
CUX1, LIMCH1, PCDHA3, CACNG3, ERBIN, URI1, MAP3K21, SMAD2, BCLAF1, AXIN1, TSHZ2, RANBP2, MAST2, SMARCA4, AKT1, CSNK2A3, ARID1A, DCAF4, ESR1, TAF3, NTHL1, ACVR1B, ATG2A, TCF7, TGIF1,
TCF7L2, ERCC3, DCPH1, CCDC40, MYH9, UTP20, OSBPL6, TGFBR1, GREM1, FGFR1, KMT2B, PRKCI, CDC27, PCDHGB1, SCN5A, PDCD1LG2, NLGN4Y, BCOR, FBXW7, PPP2R1A, ARID3A, DPYD, AXIN2, PBRM1, ZFP36L2,
ELMO1, MSH2, N4BP2L1, GDF5, DCC, ABCA8, ERBB2, SETD2, NLGN4X, SALL4, EPCAM, RYR1, MAML2, CASP8, ZHX2, PCDHGA7, TPR, TRIP4, FBLN2, IGF2, NCF4, BCL9, MUC4, ALK, ARID2,
CDK12, MLLT3, PAX3, ARID1B, SOX9, KMT2C, STK11, ENAM, ASXL1, TAF1, USP9X, AMER1, GPC5, EP400, GNAS, ERBB3, TGFBR2, SYNE1, ATXN1, CHD4, DISP3, XPO6, LRRN3, MSH6, SCG5,
LMO7, SMAD4, MAP2K1, BIRC6, DCHS1, SMG1, TET1, FETUB, MAP2K7, HGF, CTNND1, RECQL5, ZBTB7A, CCDC13, BCL9L, TET2, POLD1, SLC12A5, NFE2L3, IDH1, DUSP16, NRG1, BMPR2, SMAD3, MUTYH,
FAN1, ACVR2A, PMS2, KLHL11, DNMT1, CSNK2A1, B2M, PCDHGA9, CDKN1B, DCAF4L2, CDH1, ZNF521, TAF1L, TCHH, RBM10, ZNF880, KIF1A, PAX5, KDM6A, MTUS2, MAP2K4, NCAPD3, TYRO3, FAT1, MLH3,
ZNRF3, EP300, RGMB, KMT2D, CD274, ZNF217, TBX3, DCAF4L1, NSD3, TET3, KLHL5, BMPR1A, FAM171B, ZFHX3, RB1

Study: PMC7371703
